# negative regulation of DNA metabolic process

Organism: Mus musculus
Source: Gene Ontology annotations
Aspect: biological process
Evidence codes: IEA electronic annotation; ISO sequence orthology

Any process that stops, prevents, or reduces the frequency, rate or extent of the chemical reactions and pathways involving DNA.

Genes annotated directly (3):
- Lig3 (ligase III, DNA, ATP-dependent): involved in, IEA
- Sub1 (SUB1 homolog, transcriptional regulator): involved in, IEA; ISO
- Trp53 (transformation related protein 53): involved in, IEA

Further genes annotated to more specific terms (130):
- Pif1 (PIF1 5'-to-3' DNA helicase)
- Rtel1 (regulator of telomere elongation helicase 1)
- Pml (promyelocytic leukemia)
- Ercc4 (excision repair cross-complementing rodent repair deficiency, complementation group 4)
- Mcrs1 (microspherule protein 1)
- Xrcc5 (X-ray repair complementing 5)
- Nppc (natriuretic peptide type C)
- Cyren (cell cycle regulator of NHEJ)
- Dynll1 (dynein light chain LC8-type 1)
- Otub1 (OTU domain, ubiquitin aldehyde binding 1)
- Hnrnpa1 (heterogeneous nuclear ribonucleoprotein A1)
- Ankrd1 (ankyrin repeat domain 1)
- Twist1 (twist basic helix-loop-helix transcription factor 1)
- Pot1a (protection of telomeres 1A)
- Tinf2 (Terf1 (TRF1)-interacting nuclear factor 2)
- Tent4b (terminal nucleotidyltransferase 4B)
- Terf2ip (telomeric repeat binding factor 2, interacting protein)
- Tspyl2 (TSPY-like 2)
- Msh6 (mutS homolog 6)
- Stn1 (STN1, CST complex subunit)
- Senp3 (SUMO/sentrin specific peptidase 3)
- Mapk15 (mitogen-activated protein kinase 15)
- Acd (adrenocortical dysplasia)
- Aunip (aurora kinase A and ninein interacting protein)
- Hmga2 (high mobility group AT-hook 2)
- Cdkn1a (cyclin dependent kinase inhibitor 1A)
- Ctc1 (CTS telomere maintenance complex component 1)
- Dach1 (dachshund family transcription factor 1)
- H1f5 (H1.5 linker histone, cluster member)
- Smchd1 (SMC hinge domain containing 1)
- Gnl3l (guanine nucleotide binding protein nucleolar 3 like)
- Niban2 (niban apoptosis regulator 2)
- Ercc1 (excision repair cross-complementing rodent repair deficiency, complementation group 1)
- H1f4 (H1.4 linker histone, cluster member)
- Exosc10 (exosome component 10)
- Mre11a (MRE11A homolog A, double strand break repair nuclease)
- Nmnat1 (nicotinamide nucleotide adenylyltransferase 1)
- Dcp2 (decapping mRNA 2)
- Rad50 (RAD50 double strand break repair protein)
- Mad2l2 (MAD2 mitotic arrest deficient-like 2)
- H1f10 (H1.10 linker histone)
- Nat10 (N-acetyltransferase 10)
- H1f0 (H1.0 linker histone)
- Zscan4c (zinc finger and SCAN domain containing 4C)
- Terf1 (telomeric repeat binding factor 1)
- Rad17 (RAD17 checkpoint clamp loader component)
- Atr (ataxia telangiectasia and Rad3 related)
- H1f1 (H1.1 linker histone, cluster member)
- Bcl6 (B cell leukemia/lymphoma 6)
- Tipin (timeless interacting protein)
- Hcrt (hypocretin)
- H1f8 (H1.8 linker histone)
- Firrm (FIGNL1 interacting regulator of recombination and mitosis)
- Pot1b (protection of telomeres 1B)
- Plk1 (polo like kinase 1)
- Gfi1 (growth factor independent 1 transcription repressor)
- Blm (Bloom syndrome, RecQ like helicase)
- Klhl15 (kelch-like 15)
- Smg6 (SMG6 nonsense mediated mRNA decay factor)
- Helb (helicase (DNA) B)
- Rgn (regucalcin)
- Foxp3 (forkhead box P3)
- Ahr (aryl-hydrocarbon receptor)
- Rnf169 (ring finger protein 169)
- Ercc6 (excision repair cross-complementing rodent repair deficiency, complementation group 6)
- Timeless (timeless circadian clock 1)
- Ndfip1 (Nedd4 family interacting protein 1)
- Gtpbp4 (GTP binding protein 4)
- Tnks (tankyrase, TRF1-interacting ankyrin-related ADP-ribose polymerase)
- Ankle1 (ankyrin repeat and LEM domain containing 1)
- Trp53bp1 (transformation related protein 53 binding protein 1)
- Cgas (cyclic GMP-AMP synthase)
- Hsf1 (heat shock factor 1)
- Recql5 (RecQ protein-like 5)
- Fbxo5 (F-box protein 5)
- H1f2 (H1.2 linker histone, cluster member)
- Chek1 (checkpoint kinase 1)
- Mlh1 (mutL homolog 1)
- Ogg1 (8-oxoguanine DNA-glycosylase 1)
- Rif1 (replication timing regulatory factor 1)
- Dffa (DNA fragmentation factor, alpha subunit)
- Pinx1 (PIN2/TERF1 interacting, telomerase inhibitor 1)
- Atg7 (autophagy related 7)
- Kcnk2 (potassium channel, subfamily K, member 2)
- Csnk2a1 (casein kinase 2, alpha 1 polypeptide)
- Kat5 (K(lysine) acetyltransferase 5)
- Hnrnpu (heterogeneous nuclear ribonucleoprotein U)
- Ten1 (TEN1 telomerase capping complex subunit)
- Gja1 (gap junction protein, alpha 1)
- Msh2 (mutS homolog 2)
- Adipoq (adiponectin, C1Q and collagen domain containing)
- Dffb (DNA fragmentation factor, beta subunit)
- Polq (polymerase (DNA directed), theta)
- Shld2 (shieldin complex subunit 2)
- C1qbp (complement component 1, q subcomponent binding protein)
- Shld3 (shieldin complex subunit 3)
- Dnajc2 (DnaJ heat shock protein family (Hsp40) member C2)
- Cdt1 (chromatin licensing and DNA replication factor 1)
- Src (src proto-oncogene, non-receptor tyrosine kinase)
- Tnks2 (tankyrase, TRF1-interacting ankyrin-related ADP-ribose polymerase 2)
- Terf2 (telomeric repeat binding factor 2)
- H1f9 (H1.9 linker histone)
- Atm (ataxia telangiectasia mutated)
- Radx (RPA1 related single stranded DNA binding protein, X-linked)
- Fancb (Fanconi anemia, complementation group B)
- Pias4 (protein inhibitor of activated STAT 4)
- Abl1 (Abl proto-oncogene 1, non-receptor tyrosine kinase)
- Inppl1 (inositol polyphosphate phosphatase-like 1)
- Kmt5a (lysine methyltransferase 5A)
- Enpp7 (ectonucleotide pyrophosphatase/phosphodiesterase 7)
- Gmnn (geminin)
- Ubqln4 (ubiquilin 4)
- Nbn (nibrin)
- H1f3 (H1.3 linker histone, cluster member)
- Fbh1 (F-box DNA helicase 1)
- Parp3 (poly (ADP-ribose) polymerase family, member 3)
- Pds5a (PDS5 cohesin associated factor A)
- Prmt1 (protein arginine N-methyltransferase 1)
- Shld1 (shieldin complex subunit 1)
- Msh3 (mutS homolog 3)
- Parpbp (PARP1 binding protein)
- Slx4 (SLX4 structure-specific endonuclease subunit)
- Parp1 (poly (ADP-ribose) polymerase family, member 1)
- Nudt16l1 (nudix hydrolase 16 like 1)
- Fignl1 (fidgetin-like 1)
- Dusp1 (dual specificity phosphatase 1)
- Rps3 (ribosomal protein S3)
- Wapl (WAPL cohesin release factor)
- Rad18 (RAD18 E3 ubiquitin protein ligase)
- H1f6 (H1.6 linker histone, cluster member)

Identifier: GO:0051053
Synonyms: down regulation of DNA metabolic process; down-regulation of DNA metabolic process; downregulation of DNA metabolic process; negative regulation of DNA metabolism
Parent terms: is a negative regulation of macromolecule metabolic process; is a negative regulation of nucleobase-containing compound metabolic process; is a regulation of DNA metabolic process
Regulates: negatively regulates DNA metabolic process
Child terms with annotated genes: negative regulation of DNA replication (20); negative regulation of telomere maintenance (34); negative regulation of DNA repair (42); negative regulation of DNA recombination (57); negative regulation of mitochondrial DNA metabolic process (2); negative regulation of DNA catabolic process (4); negative regulation of t-circle formation (3); negative regulation of DNA biosynthetic process (33)
